Disease: autosomal dominant nonsyndromic hearing loss 20
Species: Homo sapiens
Database: GenCC gene-disease validity submissions
Identifier: MONDO:0011480

Genes (1):
- ACTG1 (actin gamma 1): strong (autosomal dominant, Labcorp Genetics (formerly Invitae)) PMID:13680526 PMID:16773128; strong (autosomal dominant, PanelApp Australia) PMID:13680526 PMID:14684684
